Organism: Homo sapiens
Source: Enrichr library Rummagene signatures
Set type: gene sets mined from supplementary tables of open-access papers
Resource: https://rummagene.com/

Labelled down (21):
ANKFY1, APOA1, BMP2K, CDH2, DNM2, ELMO1, GORASP2, ILF3, JUND, NUP62, OSBPL11, PXN, RAB14, RPS17, SEC23A, SNRPB2, STMN1, SUN2, THRAP3, VAV3, VCL

Gene list: PMC8209092-41598 2021 89810 MOESM4 ESM.xlsx-VAC DOWN-SYMBOL
Study: PMC8209092
